Organism: Homo sapiens
Source: Enrichr library Rummagene kinases
Set type: gene sets mined from supplementary tables of open-access papers
Resource: https://rummagene.com/

Genes (10):
- ASXL1 (ASXL transcriptional regulator 1)
- ATRX (ATRX chromatin remodeler)
- BCOR (BCL6 corepressor)
- BCORL1 (BCL6 corepressor like 1)
- BRAF (B-Raf proto-oncogene, serine/threonine kinase)
- CALR (calreticulin)
- CBL (Cbl proto-oncogene)
- CBLB (Cbl proto-oncogene B)
- CBLC (Cbl proto-oncogene C)
- CDKN2A (cyclin dependent kinase inhibitor 2A)

Gene list: PMC6221082-AJH-93-1199-s001.docx-0-ABL1 ABL1
Study: PMC6221082
